tyrosine 3-monooxygenase activity
Drosophila melanogaster, Gene Ontology annotations

Catalysis of the reaction: L-tyrosine + tetrahydrobiopterin + O2 = 3,4-dihydroxy-L-phenylalanine + 4-alpha-hydroxytetrahydrobiopterin + H2O.

Identifier: GO:0004511
Synonyms: tyrosine 3-hydroxylase activity; tyrosine hydroxylase activity
Parent terms: is a oxidoreductase activity, acting on paired donors, with incorporation or reduction of molecular oxygen, reduced pteridine as one donor, and incorporation of one atom of oxygen
Aspect: molecular function
Evidence codes: IBA biological aspect of ancestor; IDA direct assay; IEA electronic annotation; NAS non-traceable author statement; TAS traceable author statement

Genes annotated directly (1):
- ple (pale): enables, IDA PMID:10358021; TAS PMID:12957543; NAS PMID:2483109; IEA; 1 more
